Organism: Canis lupus familiaris
Source: Gene Ontology annotations
Aspect: biological process
Evidence codes: IBA biological aspect of ancestor; IEA electronic annotation

Genes annotated directly (2):
- SLC29A2 (solute carrier family 29 member 2): involved in, IBA; IEA
- SLC29A1 (solute carrier family 29 member 1): involved in, IEA

GO term: hypoxanthine transport
The directed movement of hypoxanthine, 6-hydroxypurine, into, out of or within a cell, or between cells, by means of some agent such as a transporter or pore.
Identifier: GO:0035344
Synonyms: 6-hydroxypurine transport; hypoxanthine transmembrane transport
Parent terms: is a purine nucleobase transport
